GOBP_WNT_SIGNALING_PATHWAY
Homo sapiens, MSigDB 2026.2.Hs, GO biological process

Wnt signaling pathway

Exact source: GO:0016055

Members (403):
HECW1, TLE2, SOX2, PSEN1, TLE3, CSNK1G1, RACK1, VCP, HIC1, GLI1, BICC1, CSNK1G3, EGF, FERMT1, PYGO1, SMAD3, RAC3, TGFB1, LRP4, GPC3, DISC1, FUZ, BMAL1, WNT2, SPEF1,
WNK3, FOLR1, MIR26A1, RAC1, LMBR1L, TRABD2A, EGR1, DAB2IP, KLHL12, AMER2, SFRP5, MDFI, SMURF1, SKI, STK3, WNT8B, MAGI2, MDFIC2, MDK, MIR1-1, SFRP2, TPBG, CSNK1E, NPHP3, LRP5,
ATP6V1C2, ZRANB1, EDNRA, FZD7, DIXDC1, PPP2R3A, DLX3, USP34, AMER1, NXN, CELSR2, APC2, RSPO4, SOX30, BAMBI, CAV1, LIMD1, LGR6, TRPM4, NFATC4, ZNF703, NDP, DACT1, ATP6V0C, MCC,
WNK1, SHISA2, CYLD, KLF4, ITGA3, TMEM132A, PRDM15, GPC5, USP47, NRBP1, DRD2, SPIN1, UBAC2, MIR32, GATA3, SMURF2, SENP2, AMER3, CCDC134, NRBP2, EDNRB, FZD9, RSPO3, GREM1, GNAQ,
SFRP4, TMEM196, TPBGL, WNT7B, ADGRA2, LGR5, APP, LRP1, WNT11, SOX10, NEK4, TMEM88, ZEB2, TRABD2B, KCTD1, CPE, CTNNB1, FZD4, SHISA6, TLE7, TERT, RNF220, GPC4, MESP1, GLI3,
WNT6, SBNO1, CCNYL1B, RUVBL1, MIR199A1, SNX3, SOX13, SOX4, SIAH1, MLLT3, TCF7L2, LRRK2, SOX9, EMD, CSNK1A1L, MEST, EDN1, RNF213, VANGL1, DVL3, DEPDC1B, MIR498, PPP2CA, SEMA5A, CCDC88C,
FAM53B, ATP6AP2, RHOA, DRAXIN, FRZB, PTPRU, ILK, USP8, FOXD1, IGFBP2, WDR20, FZD6, CRBN, RECK, CAPRIN2, FZD1, TLE1, NPPA, TCF7, ARL6, PIN1, TAX1BP3, RAB5A, WNT3, CXXC4,
FGFR2, WNT4, WLS, TIAM1, SULF1, MIR212, ZNRF3, TBX18, RNF146, KANK1, TMEM64, NKX2-5, KREMEN1, NKD2, GSK3B, TMEM237, BCL9, CBY1, CELSR1, DDX3X, OTUD5, ALPK2, CCN3, SOST, NFKB1,
PYGO2, NPHP4, CCNYL2, IGFBP1, TNKS2, DAAM2, RNF14, ARHGEF19, SDHAF2, CDH3, EP300, GRB10, RNF43, FZD5, JADE1, CSNK1D, IGFBP6, MIR145, TMEM67, NKD1, MAD2L2, FRMD8, DCDC2, BIRC8, USP46,
MIR665, CHD8, CDC73, APOE, DAAM1, SOX17, FZD10, JUP, PPP1CA, RYK, MIR19B1, EGFR, MIR346, CCAR2, GSK3A, WNT7A, SMARCA4, STRN, WIF1, NLK, JRK, DKKL1, C12orf43, CCNY, TCF7L1,
LATS2, SNAI1, PFDN5, NHERF1, TLR2, PPM1N, LRRK1, CSNK2A1, DACT3, ROR1, DKK2, HMGXB4, UBR5, NFATC1, TBL1XR1, FRAT1, CSNK1A1, DVL1, LATS1, RBX1, APC, NR4A2, PKD1, WNT5A, MIR183,
GID8, WNT2B, XIAP, CSNK1G2, FOXL1, FZD2, SALL1, SFRP1, PCDH11Y, WNT5B, VANGL2, PPM1B, WNT10B, PRKN, RARG, SULF2, GSKIP, RSPO1, RSPO2, STK11, NRARP, WNT16, BCL9L, INVS, BMP2,
MDFIC, CCNYL1, ZBED3, PLCG2, KREMEN2, WNT9A, CDK14, CTNNBIP1, LYPD6, HDAC1, FZD8, MIR29C, DKK3, PRICKLE2, AXIN2, MIR224, MESD, SOSTDC1, TLE6, POU5F1, MIR501, FZD3, WNT3A, LZTS2, TMEM131L,
TNKS, DDIT3, COL1A1, CELSR3, TSKU, HSP90B1, FERMT2, RBMS3, TBL1X, ANKRD6, WNT10A, CD24, TLE5, LRP6, LBX2, SCEL, IGFBP4, SMAD4, PTK7, VGLL4, LEF1, VPS35, HHEX, NOG, APCDD1L,
TLE4, NOTUM, DKK4, CITED1, CCN4, TMEM278, PORCN, TMEM198, MIR203A, PPM1A, TMEM170B, SIAH2, WDR48, PTPRO, WWOX, STK4, DVL2, DKK1, PLEKHA4, BTRC, WNK2, UBE2B, APCDD1, SCYL2, AMFR,
PKD2, MIR1260B, CDC42, OTULIN, WNT8A, RPS12, CTNND2, LGR4, FRMD8P1, CMAHP, SNAI2, LINC00941, ADNP, RUVBL2, WWTR1, WNT1, DAPK3, WNT9B, TMEM9, MYOC, CDON, SPIN4, AXIN1, DAB2, SMAD7,
PRICKLE1, MIR29B1, MACF1
